# abnormal motor neuron morphology

Organism: Homo sapiens
Source: Harmonizome dataset GWASdb SNP-Phenotype Associations
Set type: phenotype
Association: gene-phenotype associations by manual GWAS curation
Measurement: genetic association by data aggregation from genome-wide association and other genetic association studies

Any structural anomal that affects the motor neuron. (Human Phenotype Ontology, HP_0002450)

Genes (617):
UNC13A, C9orf72, KCNG2, SUSD2, KRT18P55, PARVA, APBB2, KIFAP3, MOB3B, TIAM1, ST3GAL3, KIAA0040, ANKRD29, CENPV, SARM1, KCNC1, KIAA0513, ARAP2, STK36, NRXN1, SUN3, LAMA3, SCN8A, ARHGEF2, C7orf57,
TRIM27, IFRD1, CNTNAP2, ITPR2, SELL, ATXN1, FMN2, NXPH1, DAB1, IFT74, CNOT2, PTPRF, KDM4A, ZFP64, NRXN3, SUSD1, PHC1, SHROOM3, FAM149A, CPNE4, PCSK5, SLC71A2, CNTN4, THSD7A, DISC1,
MORN2, SLC39A11, NT5C1A, ANKS1B, CSGALNACT1, SPAM1, LIPC, FHDC1, OPRD1, LOC100652824, CHAMP1, IFI44L, CEP44, TAFA5, CREB1, PKD1L1, DDX31, ABTB3, SLC25A26, SRGAP3, TMEM132C, PCSK6, ELAVL2, CRHBP, PAK4,
TAFA4, GRIN2B, MGLL, TACC2, TLR10, PIGL, CDC42BPA, FARP1, ALLC, GPC6, DNM1L, SOX5, FAM194C, LRPPRC, CD1E, ARSG, PDE4B, SLC8A2, PTPRN2, SAMD3, LOC100652894, SUGCT, CDH13, MIS18A, UPF2,
DCHS1, TCEA1, ABAT, DEPDC5, HABP2, KLHL29, CYRIA, RNF14, MED17, RBFOX1, ERC1, IQGAP2, OSBP2, OPCML, AGBL4, CABIN1, SH3TC2, MAN2A1, POF1B, SLCO4A1, NRF1, ZBTB38, KCNQ1, NKRF, SPON1,
TMEM132D, LOC728392, MAP3K20, GRK3, NAMPT, FBXO8, ROBO3, PAX7, RBMS2, DSCAM, GRIK2, TEK, ZNF385B, AGAP1, TLR1, ERICH5, MGAM, FAM13B, STX17, EXO1, MPZL1, TMEM91, GNG7, ATP2C2, SGMS1,
CNTN5, HCG26, MAOB, GMDS, PCNX1, LTBP2, TRPM1, ZDHHC23, TRMT2B, C2CD2, SUSD3, REPS2, ZNF382, IGBP1, SYTL4, RORA, IL1RAPL2, RAB3C, CDKAL1, CHCHD3, NLGN4X, DMD, RAB9A, GLRA2, KLHL4,
BARD1, TMTC2, FGF1, TUBB, CCL25, LOC400958, ACOT9, CAPN9, NELL1, KCTD8, HS3ST4, ZNF185, VCAN, IQCJ, CADM2, GRIA3, NRK, FER, CREB5, SSTR5, CALN1, SLC35F3, FHOD3, NSMAF, TNPO3,
CAPN13, ATP6V0D2, ZNF839, FRMPD4, EPCIP, NAALADL2, CTNND2, LOC100533997, SSBP3, ASPH, SLC2A13, KALRN, KLF8, TGOLN2, BEX5, PDLIM5, GLI2, PRPS2, THTPA, APOO, RNGTT, ADARB2, NHSL1, AKAP7, LINGO2,
ATXN7L1, TBL1X, OR8G5, ZNF271P, ZNF414, GDPD2, ALAS2, EYA1, PASD1, PLGRKT, MAPK1, FGF13, ALK, ACYP2, FAM13A, FGF12, GNAT2, COL14A1, WDFY3, STAC, PLXNA2, DIAPH2, RTN4R, SNRPD3, PRKX,
CCDC3, SLIT3, NKAIN2, TULP4, GLT8D2, TTC29, WWP2, MACROD2, IQGAP1, SHROOM4, AKAP12, IGSF1, LRP1B, MYH11, LGSN, ARHGAP8, PCDHGB4, SGPP2, PCDHGA11, ERG, UNC13C, TP63, LRRFIP1, CENPF, JARID2,
ERGIC1, ZNF423, LURAP1L, GUCY2EP, ROBO2, OR1E2, ANXA5, LARGE1, GLS2, EFHC2, DHRS3, TMEM200A, LRIG1, IL1A, KSR2, SLC9A8, ZMAT1, OGT, GABRA3, ZSCAN30, NALCN, INSR, APP, OPRM1, MAGEA11,
ADAMTS14, GABBR2, BBS9, CAST, SORBS2, PCDH15, FAM133A, PRKN, DPYD, STARD8, PPP1R16B, BCL6, TMPRSS13, CSMD1, KCNMA1, NALF1, CAPZA1, DPF3, PLCB1, PTCHD1-AS, CACNA2D3, KLHL15, GRM7, SNTG2, GUCD1,
SYTL3, LOC100128714, GXYLT2, MIR4500HG, SEPTIN6, BNC2, LOC100506272, KDM5A, KDM4B, EVC2, TAFA1, BTBD16, RAPGEF5, CTNNA3, CACNA2D4, DTNA, STAG2, ADCYAP1R1, CC2D2A, HYCC1, IGFN1, SLC38A1, CXorf58, LOC100507662, SEZ6L,
ABCA9, APOOL, TBXT, LOC285692, IL36B, GRM3, GLIS3, MXRA5, NEO1, OSBPL1A, TVP23C-CDRT4, NTRK3, KCNE1, RTF2, MYO1D, KCNIP4, TVP23C, INS-IGF2, MAP3K21, NKAP, FREM3, ENDOD1, CAMK1D, FRS2, CELF4,
ZNF804B, METTL24, C6orf58, FMN1, RBKS, COQ8B, PGCKA1, IPPK, AWAT2, IL1RAPL1, ABCA13, CDH12, LAMP2, KCNMB1, TRIM2, IQCE, SDK1, OLFM3, ADAMTS20, CLEC2A, PREX1, MIDEAS, CCSER1, MYO1F, KL,
COL7A1, PLEKHG6, PRKAG2, IRAK3, ANKS4B, PTPRT, ADH7, SGCZ, PLA2G4E, RAB40B, TGIF1, SPAG16, HNF1B, WWOX, SEPTIN9, PARVB, SH3KBP1, NEIL3, MAP3K15, CDK13, FHIT, ZFPM2, ZHX2, NPLOC4, CREB3L2,
PPP1R14C, COBLL1, HECW1, ATP6V1E2, SNX29, PHF21A, TANGO6, PPP1R12B, SLC6A1, RAMP3, GAS6, COL4A6, GRIK4, AVEN, GALNTL6, DCC, MYO10, LOC100128554, RGS6, SYNJ2, MED16, PRKCA, LINC00545, SRRM4, PRKCQ,
SYNE3, MYO18B, PALM2AKAP2, PXDNL, RXRA, ABCC4, KCNN3, TTC3, NPTXR, LUZP2, UPB1, NCKAP5, MALRD1, TIPARP, CD1A, MTUS2, ADGRF5, INAVA, ZNF652, ORC5, GRIP1, SORCS2, EDA, UBR3, NAV2,
SLC24A2, KIF13B, MKLN1, PLA2G12B, PTPRD, ASIC2, GALNT17, CSRP1, AK8, BLK, ARHGEF3, VSNL1, ACOXL, LDLRAD4, TNMD, JPH3, NUB1, COL28A1, RPS6KA6, FMR1NB, LINC01121, SLC35C1, TRIM44, PALD1, LRGUK,
HDAC4, CAPG, CTIF, SLC6A5, TNIK, PIWIL4, TENM2, ADNP2, ANO1, GFRA1, VASH2, DAOA-AS1, SPATA22, KCNMB3, PBX1, COLEC12, RPL39, MDGA2, CCDC73, STAP1, CDH23, PPP2R2C, DHX35, FNDC3A, LOC100129636,
KRT4, GRM8, ZDHHC13, ADCY2, HTR2A, NAV3, PCDH19, RAPGEF4, MID1, RIMBP2, ENOSF1, SYN1, SHROOM2, COL27A1, ZBTB20, RAPGEF2, GALNT15, RNF17, DPH6, BABAM2, TMTC1, CEP104, PRLR, GALNT2, ARHGEF37,
TANC1, HMCN2, ADORA1, GPC4, GPR176, MRTFB, FTO, FNBP1, LASP1, COL4A2, COL19A1, DOCK8, CCDC162P, DCUN1D2, ENTREP2, ERBB4, LOC100506023, GNA14, PRDM16, ZNF724, CIMIP2C, MTHFD1L, GRID2, CD99L2, MAST4,
HLA-DOA, CNTN6, SATL1, DTD1, SUN1, HDAC8, RPF2, OR2J3, WDFY2, ARNT2, SGSM1, UNQ6494, ATP1A4, RAP1GAP2, SPTLC3, TLE2, NEK2, TENM1, RNF126, DCLK1, NOL4L, ERICH6B, BANK1, RNF122, TLR8,
PLEKHA7, CDH4, IQSEC2, PDZD2, SPATA16, SAMD5, FER1L6-AS1, RGS9BP, NPR3, RBFOX3, PTCHD1, ATP2B3, AGBL1, PACRG, ASPA, PFKP, PLXDC2

Link: http://jjwanglab.org/gwasdb/gwasdb2/gwasdb2/go_trait/HP:0002450
